Organism: Drosophila melanogaster
Source: Gene Ontology annotations
Aspect: molecular function
Evidence codes: IEA electronic annotation

Genes annotated directly (3):
- CG32473 (uncharacterized protein): enables, IEA
- CG8773 (uncharacterized protein): enables, IEA
- CG8774 (uncharacterized protein): enables, IEA

GO term: glutamyl aminopeptidase activity
Catalysis of the release of a N-terminal glutamate (and to a lesser extent aspartate) from a peptide.
Identifier: GO:0004230
Parent terms: is a aminopeptidase activity
